# Metabolism of ingested MeSeO2H into MeSeH

Organism: Rattus norvegicus
Source: Reactome, Enrichment Map gene sets
Note: members projected from human orthologs

Genes (1):
- Txnrd1 (thioredoxin reductase 1)

Identifier: R-RNO-5263617.1
